# animal organ formation

Organism: Homo sapiens
Source: miEAA, miRPathDB GO Biological process mature

microRNAs (11):
hsa-miR-448, hsa-miR-302d-5p, hsa-miR-196a-5p, hsa-miR-200c-3p, hsa-miR-181a-5p, hsa-miR-101-3p, hsa-miR-302b-5p, hsa-miR-9-3p, hsa-miR-34a-3p, hsa-miR-34c-3p, hsa-miR-214-3p
